# ZNF205 (zinc finger protein 205)

Organism: Homo sapiens
Source: ChIP-Atlas target genes
Method: ChIP-seq peaks within 1 kb of the transcription start site, averaged over public experiments; at most 1,000 genes are listed

Genes ranked by mean peak score (1000):
NPAS4 XKR7 FGFR1 SKIC2 NELFE PRRG2 NOSIP SSR2 RBM25 IQSEC3 CFAP206 SFXN4 COX7A2 SMPD4 RELB MZT2B TBP PSMB1 BUD13 GPX4 MZT2A MMGT1 RPS6KA3 YTHDF3 ZNF668
ZNF646 HTR5A PLK2 SAC3D1 MTRNR2L2 UBAP2L LTAP1 SLC41A3 IRF2BP1 UBE4B CCDC102A DDX19B ZC3H12D MCAT SNRPC MTRNR2L8 THAP11 CELSR3 STX8 CFAP52 ZNF652 WDR62 THAP8 RASA1 CPLX2
RPS6 GLRA1 RAB37 ATIC LIPC H2BC14 H2AC14 L1CAM ATP6V0B FGD4 SF3B1 IL1RAP MED18 SLTM SPAG5 HERC2 MCHR1 PIK3C2B EIF2AK1 RNF38 AKT2 FAM53C CDC25C BARHL1 KBTBD6
UBE2K IFT38 CNEP1R1 EID2B MGST3 CEBPA SNAP25 C5orf63 ABRAXAS2 ZGRF1 LARP7 ZDHHC24 ACTN3 RNF11 HNRNPD LHFPL5 EPHA10 ZBTB4 POLR2A GRIN3A ZNF180 TTI2 ATP6V0E1 ANKRD28 WHR1
DXO STOX1 CAST GTPBP4 UCHL3 MAPK8IP2 COMMD6 ZBED11 SST PRMT5 VAMP1 CHGB NUP133 KLHL20 PEDS1-UBE2V1 PEDS1 SLC44A3 PLEKHA7 NOP2 H2BC12 H2AC12 JTB SCRT1 CD2AP STX16
NPPB RPS12 RAB33B MRPL44 PTBP1 NAA80 HYAL3 DYNLT2 ERMARD IPO4 MED23 HRAS PLEKHM3 DCLRE1B AP4B1 MIEF2 SLC39A3 HES3 GRWD1 RBIS CCNT1 GDAP1L1 CDK5RAP1 INTS12 GSTCD
TMEM242 SRRM3 CYB5R4 NME1-NME2 NME1 RDX COX16 WDR36 SHANK2 LZTS3 FBXO43 UHRF2 VTA1 NMBR CPE IGFBP6 KANSL3 TACO1 ZBTB17 FRA10AC1 WDR74 NTSR2 RPLP1 BRI3BP RPS7
SYNE2 H4C12 STMN3 DMXL1 HPCA CHN2 TSEN34 MBOAT7 PEX3 ADAT2 DPY19L4 UNC80 POLDIP3 SLC31A1 GTF3C3 FKBP15 AARS2 SF3A3 MTF2 NDUFS3 KBTBD4 TEFM PGPEP1 RRP36 TSN
GTF2H2C_2 GTF2H2 VWC2L ERBB3 OCLN TRIP4 LRRC59 PCMTD1 PTPRN THOC5 SMG8 OSGEPL1 CGNL1 EEA1 ZNF416 STAU1 STX18 HDGF GTF2H2C MFAP3 FAM114A2 CCDC92B TATDN3 NUF2 NSL1
AMDHD2 NDUFAF1 AHCY SLC25A21 SOD2 ACAT2 TCAF1 SSBP1 AAR2 SCAND1 E2F7 PCNA NHLRC1 CTSH USP30 RAD54L2 SLC45A4 HS3ST2 GRM1 DDX1 DCP1A AP3S2 RPL37 MIS18BP1 NEURL2
CTSA DNAJC6 ARIH2 DTD2 SOWAHC SEPTIN10 SERTAD3 OPA1 DNAJC1 FAM227B DTWD1 PGAP3 ERBB2 DNAJC25-GNG10 DNAJC25 DKK1 TIGD1 EIF4E2 CWC25 SETD7 COPS7B PSMF1 CYP2R1 C17orf75 SNW1
XPOT DMAP1 NDUFAF5 ESF1 DSTYK COMMD2 VGF RBBP5 CCNC WASHC2C PCID2 MEN1 CUL4A GJA10 ARG2 NRL LONP2 DCAF11 CHRM4 ABCC11 SF3B6 RPS15A NRSN1 FAM228B NDUFS7
E2F6 KCNK12 EAPP TMEM181 PRDX1 USPL1 HMGB1 TBC1D19 SLC12A5 DHRS4 ANK1 IPO13 UFSP1 ARL6IP1 AGK GRM2 TMA16 SVOP RBM45 RABGGTA CA5A OGDHL TVP23B SNRPB2 HECA
CCL20 TSLIG3B IKZF3 MMP24 SCRT2 COPS8 NSFL1C COIL CYP1A1 ZNF165 SIRT4 PPP1R21 MRPL39 HMGN4 SEZ6 RPL27 ZNF703 SLC25A20 IRF9 FZD7 ZNF23 MTIF2 KATNA1 C10orf88 EIF2D
PRKDC MCM4 GALK2 DIAPH2 COPS2 BCL7C FITM2 CCAR2 ABCC6 CPPED1 MRAS MRPL40 MDP1 HIRA CBLL1 SNRPB TSPAN10 SAMD14 NPLOC4 HEATR5A TMBIM1 SLC35A3 SLC44A1 GSTA4 GCFC2
ZNF564 TRDMT1 MRPS18C MOB4 HELQ CCDC88A VPS13B PSMD3 POLR3E MRPS23 ZNF337 HSD17B7 SULT1A4 SULT1A3 SGK1 RAB5IF DUS1L CDYL PPIL3 PAQR3 NIF3L1 HECTD1 FCHO1 SCGN VAMP8
METTL9 H4C15 H4C14 TTLL11 BRF2 PKP4 VPS25 NOP14 GRK4 STEAP1 SCFD1 NOL7 TMEM230 MEIS1 CRBN EIF2B3 SLC30A6 MKRN1 CHRNB2 FAN1 YME1L1 NUP54 NFE2L2 AP1G2 RWDD1
MNAT1 LDAH KCNAB2 ZC3H6 LEMD3 TSLIG3A EIF3F RANBP3 CBFA2T2 ABCA3 G6PC3 TBL3 PPM1H NGDN WDR11 STAT3 RUVBL1 NUP153 LRRC37A3 TMEM170A RANBP2 TRIB1 RIF1 EEF1A1 EFNB2
MRPS31 MITD1 FAM133B YTHDF2 PIK3R3 AURKAIP1 DTNBP1 EPN1 NSA2 GFM2 MANBAL FBXO42 ZNF853 MORN2 DHX57 TSEN15 GMEB2 FANCD2 ZER1 SMC1B RIBC2 H4C11 UQCC1 DNMT3A ZMPSTE24
CALM1 TMBIM6 RPS29 MRPS14 CHEK1 ACSF3 ZSCAN12 RTEL1 MRPL3 KRR1 HMOX1 ZNF205 PMM2 NXF1 ITGAV CTNNB1 ETFB HNRNPA1L2 IFT56 ECHDC3 UBQLN4 P4HA1 LAMTOR2 ACSL6 DAAM1
GOT2 ZSCAN9 TMEM208 SEC14L1 RPL38 RFC1 PIKFYVE FBXL9P CCDC107 ZNF843 TRAPPC10 SELENOM IPPK PUM2 POLR2J3 NDUFC2-KCTD14 NDUFC2 MROH1 CDC16 SCG3 H4C3 EEFSEC DCAF10 PGBD5 MYH7B
KCNH6 GSS WTAP R3HCC1 PET117 KAT14 CSTF1 AURKA TOP3B PARL CIAO2B CES2 SAR1B PALB2 EDC4 DCTN5 ZCCHC9 ROMO1 NFS1 HEMK2 FSIP1 RPS15 POLR2C G2E3 EXOSC6
TDRD7 TBC1D10A ANKRD36C TMEM101 ZBTB45 RASSF1 DRG2 CDIP1 LOC112694756 INTS5 SLC24A1 INTS14 HDAC2 ANKEF1 YWHAQ UCHL5 TMEM41A TM9SF1 SNX5 RO60 PPP1R3C MGME1 MARCHF4 TUT1 AP5S1
RPL3 POLR2J UTP3 SLBP PTPRS POLR3D TOB2 MRPL21 IGHMBP2 FUS SUPT7L SLC4A1AP SLC60A2 MFF DDX18 SRSF1 DPY30 SYP NOL11 IDH1 CX3CL1 ANKRD36 TPH2 SLC25A51 ZNF846
YIPF2 TMX3 TIMM29 CCDC102B PRPF6 PRICKLE4 KCTD5 GINS1 FRS3 ARRDC2 SOS1 SNAP47 JMJD4 CCDC83 BIRC2 THBS1 SPHK2 RPL18 EVI5 THAP7 NCOA3 SLC7A6OS PRMT7 MRPS10 KDM2A
ZNF286A TANK LARP1 SCAMP5 PYROXD1 PPIP5K2 GIN1 EBAG9 CHGA TOX4 SMAD5 RAB2B PYURF PKIG PIGY KDM3A HERC3 FGFBP3 COMMD1 CCT4 ZNF292 SNF8 RTF2 MARCHF7 SLX9
CCDC174 STK10 CUL9 PSMA6 GPHN DHX8 ZKSCAN2 SRRM1 NFAT5 GEMIN7 DEF6 SUGCT MPLKIP GPCPD1 CNPY3 NR1H2 CPNE9 CENPA ZSCAN25 TMC7 H2BC17 H2AC17 ZFHX3 NUP107 TGFBI
SOCS7 CAMLG BBS1 RALGAPA1 PPM1D PMS2 LCAT KPNB1 ALG10B AIMP2 ACTR3 STAM2 ITFG2 GTF2H4 DEPTOR CITED2 HAL CHD8 DUS2 DDX28 CYP20A1 ACSL3 TRAPPC6B MIA2 DPH1
ARHGEF12 YARS1 TTI1 S100PBP RPRD1B CCDC24 CASP8 SACM1L DBT TOR1AIP1 TDP2 LONP1 CATSPERD ACOT13 PIGL ALG10 ZNF212 ERLIN2 BCL2L11 WASHC5 NSMCE2 JRK ISY1-RAB43 ISY1 SAP18
PGBD2 FOXQ1 FBXO33 EIF1AD BANF1 PCK2 KIF2A HBQ1 ZNF219 TUBGCP3 TOMM34 TMEM253 FEM1C CLTC STAG1 MIPOL1 GCLC MBD1 LATS1 KDM1A ATF3 ALDOC VARS2 RPS20 RBM28
C2CD5 BMS1 NOC4L MC1R HUS1 H2BC13 H2AC13 DDX51 PPIG MRPL33 KIF3B HPCAL1 UBE2Z PGRMC2 GPR6 GORASP2 E2F3 UQCC6 SURF6 STOML2 MRPS16 APOB RPL23 CRH SEC23A
C9orf72 ZNFX1 IL7 CDK5RAP3 UBOX5 TMEM186 MRPL53 IL15RA GOSR1 FASTKD5 EPS8 ADPGK RNASEH1 GFM1 ADAT1 ZNF391 ZCCHC3 SEC62 NDUFAB1 SNX17 RGPD8 RGPD5 NDUFB2 EIF3E EIF2B4
STAT1 RRP1B RPL31 PSME3 METTL2A MAN2A1 KNL1 HSF2BP BLOC1S1 BMAL2 TTLL4 RUSF1 PARP2 MAT2A UGGT1 SMIM8 SEPTIN7 PDRG1 NOXA1 FZD5 ASF1A RRP8 NIP7 ILK ETV4
COG8 AQR SNRNP200 PSAP OTUD7B HAAO ESPL1 NOC3L ZSCAN26 SRSF2 MFSD11 FAM120B FASTKD4 PIGBOS1 PIGB NR1H3 MRPL58 DDX19A CLN5 ACP2 ZNF721 RGPD6 PIGG ACIN1 TRIAP1
TMEM106B SPNS1 HAUS4 FBXO4 FANCL DNTTIP2 CCDC59 TOMM5 LOC110384692 DNAJC24 DCDC1 CRLS1 C4B_2 C4B C4A TTC4 RETSAT PREPL GMNN CAMKMT ATP5MC3 AFG1L VPS35L MRPL45 KIFC3
EEF2K C12orf57 SH2B1 PIN1 LTV1 ID2 HDAC4 COPS6 CALM2 UQCC4 YAE1 TINF2 PYGB PDCD2 MMUT DHDDS CENPQ HAPSTR1 ATP5MC2 VMA12 SGTA POLDIP2 GRPEL2 APC FOXJ3
CLPP ANKRD40 RBM12 CPNE1 BIRC6 TRMT61B RABL2B RAB11A NOL10 NECAP2 IMP4 VMA22 YJU2 SULT1A1 GOSR2 FAM177A1 CYREN BTG1 ADPRS SRSF5 SLCO4C1 RNF149 RMND5A MBTPS2 TMEM222
SYMPK SRFBP1 RHOB PSMD8 OSBPL8 FOXA3 ZNRD2 ZNF425 ZNF398 SPRYD7 PPP4R3B CHRNA6 TBPL1 SHF RAD50 IDH3B CAMK2N1 AMZ2 VTN SMARCC2 NDUFB6 GTF3C6 FAM117B DHRS2 PCBD2
MRPS5 LARS1 GNPDA2 UGT2B10 TMEM64 TMEM14B RSPH3 POLR3B ENOSF1 ASB6 UBR4 ERLEC1 ASB3 ZNF112 TOR3A SREK1IP1 SNRPD1 SDHAF3 RPL10A PSMD12 NBPF1 MEMO1 DHRS4L2 CWC27 ZNF878
SUGT1 SEC22B RTN3 ESYT3 ELP5 CTDNEP1 C19orf53 ZSCAN30 TRAPPC3 TRAF6 RAG1 C14orf119 ZNF3 TSFM SLC25A3 POLR1F PITX1 MTERF1 CSTPP1 UTP11 TRIM74 MAPK14 UNC50 THUMPD1 SPOP
